Gene set: DG(18:2n6/0:0/18:2n6)
Species: Homo sapiens
Database: Harmonizome dataset HMDB Metabolites of Enzymes
Link: http://www.hmdb.ca/metabolites/HMDB56282
Set type: metabolite
Association: protein-metabolite associations by manual literature curation
Measurement: association by literature curation

Genes (108):
- AKAP13 (A-kinase anchoring protein 13)
- CDS2 (CDP-diacylglycerol synthase 2)
- RASSF1 (Ras association domain family member 1)
- PRKD2 (protein kinase D2)
- ARHGEF2 (Rho/Rac guanine nucleotide exchange factor 2)
- PRKD3 (protein kinase D3)
- DGKQ (diacylglycerol kinase theta)
- UNC13C (unc-13 homolog C)
- PLEKHM1 (pleckstrin homology and RUN domain containing M1)
- PRKCB (protein kinase C beta)
- PRKCI (protein kinase C iota)
- PRKCD (protein kinase C delta)
- DEF8 (differentially expressed in FDCP 8 homolog)
- PNLIPRP1 (pancreatic lipase related protein 1)
- PRKCE (protein kinase C epsilon)
- ARAF (A-Raf proto-oncogene, serine/threonine kinase)
- RAPGEF2 (Rap guanine nucleotide exchange factor 2)
- PLCD3 (phospholipase C delta 3)
- ARHGEF28 (Rho guanine nucleotide exchange factor 28)
- PNLIPRP2 (pancreatic lipase related protein 2 (gene/pseudogene))
- GAL3ST1 (galactose-3-O-sulfotransferase 1)
- PCYT1A (phosphate cytidylyltransferase 1A, choline)
- LIPG (lipase G, endothelial type)
- DGKG (diacylglycerol kinase gamma)
- DGKE (diacylglycerol kinase epsilon)
- PLCB2 (phospholipase C beta 2)
- PNPLA2 (patatin like domain 2, triacylglycerol lipase)
- KSR1 (kinase suppressor of ras 1)
- PLCG1 (phospholipase C gamma 1)
- DGKA (diacylglycerol kinase alpha)
- DAGLA (diacylglycerol lipase alpha)
- SGMS2 (sphingomyelin synthase 2)
- CEL (carboxyl ester lipase)
- DGKB (diacylglycerol kinase beta)
- DGKD (diacylglycerol kinase delta)
- TRPC7 (transient receptor potential cation channel subfamily C member 7)
- PGS1 (phosphatidylglycerophosphate synthase 1)
- MYO9B (myosin IXB)
- DGKI (diacylglycerol kinase iota)
- PLCB4 (phospholipase C beta 4)
- PLCZ1 (phospholipase C zeta 1)
- ARHGAP45 (Rho GTPase activating protein 45)
- SLC27A1 (solute carrier family 27 member 1)
- ROCK2 (Rho associated coiled-coil containing protein kinase 2)
- PNLIP (pancreatic lipase)
- CDC42BPG (CDC42 binding protein kinase gamma)
- TNS2 (tensin 2)
- DGAT2 (diacylglycerol O-acyltransferase 2)
- ARHGAP29 (Rho GTPase activating protein 29)
- KSR2 (kinase suppressor of ras 2)
- RASGRP1 (RAS guanyl releasing protein 1)
- UNC13A (unc-13 homolog A)
- CDS1 (CDP-diacylglycerol synthase 1)
- PITPNM1 (phosphatidylinositol transfer protein membrane associated 1)
- PRKCH (protein kinase C eta)
- PRKCG (protein kinase C gamma)
- DGAT1 (diacylglycerol O-acyltransferase 1)
- PLCE1 (phospholipase C epsilon 1)
- PLPP2 (phospholipid phosphatase 2)
- DGKK (diacylglycerol kinase kappa)
- LIPE (lipase E, hormone sensitive type)
- PRKCQ (protein kinase C theta)
- STAC3 (SH3 and cysteine rich domain 3)
- DGKH (diacylglycerol kinase eta)
- PLCD1 (phospholipase C delta 1)
- PNPLA3 (patatin like domain 3, 1-acylglycerol-3-phosphate O-acyltransferase)
- RASGRP4 (RAS guanyl releasing protein 4)
- PLCD4 (phospholipase C delta 4)
- PLEKHM3 (pleckstrin homology domain containing M3)
- MOGAT2 (monoacylglycerol O-acyltransferase 2)
- PLCG2 (phospholipase C gamma 2)
- PLPP1 (phospholipid phosphatase 1)
- DAGLB (diacylglycerol lipase beta)
- DGAT2L6 (diacylglycerol O-acyltransferase 2 like 6)
- PNPLA4 (patatin like domain 4, phospholipase and triacylglycerol lipase)
- PNLIPRP3 (pancreatic lipase related protein 3)
- PLCB1 (phospholipase C beta 1)
- UNC13B (unc-13 homolog B)
- RASGRP2 (RAS guanyl releasing protein 2)
- CDC42BPB (CDC42 binding protein kinase beta)
- GMIP (GEM interacting protein)
- RAF1 (Raf-1 proto-oncogene, serine/threonine kinase)
- MOGAT3 (monoacylglycerol O-acyltransferase 3)
- LIPC (lipase C, hepatic type)
- AWAT1 (acyl-CoA wax alcohol acyltransferase 1)
- CHPT1 (choline phosphotransferase 1)
- TRPC6 (transient receptor potential cation channel subfamily C member 6)
- PLPP3 (phospholipid phosphatase 3)
- PRKCA (protein kinase C alpha)
- TRPC3 (transient receptor potential cation channel subfamily C member 3)
- CDIPT (CDP-diacylglycerol--inositol 3-phosphatidyltransferase)
- SGMS1 (sphingomyelin synthase 1)
- LIPF (lipase F, gastric type)
- BRAF (B-Raf proto-oncogene, serine/threonine kinase)
- AWAT2 (acyl-CoA wax alcohol acyltransferase 2)
- PLCH1 (phospholipase C eta 1)
- PRKCZ (protein kinase C zeta)
- CIT (citron rho-interacting serine/threonine kinase)
- PLCB3 (phospholipase C beta 3)
- VAV2 (vav guanine nucleotide exchange factor 2)
- ROCK1 (Rho associated coiled-coil containing protein kinase 1)
- CDC42BPA (CDC42 binding protein kinase alpha)
- AGK (acylglycerol kinase)
- PLCH2 (phospholipase C eta 2)
- LPL (lipoprotein lipase)
- PRKD1 (protein kinase D1)
- MOGAT1 (monoacylglycerol O-acyltransferase 1)
- VAV3 (vav guanine nucleotide exchange factor 3)
